STK35 (serine/threonine kinase 35)
Homo sapiens, KEA3, GTEx.coexp library

Content: genes co-expressed with the kinase across GTEx samples

Co-expressed genes (300):
ACR, ACRBP, ACRV1, ACTL10, ACTL7A, ACTL7B, ACTL9, ACTRT2, ADAD1, ADAD2, ADAM2, ADAM29, AGBL5, ANKMY1, ARMC12, ATXN2L, AURKC, AXDND1, BAG5, BAG6, BOD1L2, BPIFA3, BTG4, C10orf62, C16orf82,
C16orf90, C16orf96, C1orf167, C1orf56, C1orf94, C20orf141, C22orf23, C5orf47, C9orf43, CABYR, CALR3, CATSPERD, CATSPERG, CATSPERZ, CBX2, CCDC136, CCDC157, CCDC172, CCDC185, CCDC27, CCDC42, CCDC87, CCER1, CDIPTOSP, CENPU,
CFAP184, CFAP20DC, CFAP97D1, CHCT1, CHRNB4, CIMIP2A, CMTM2, CNTD1, COX6B2, COX8C, CPA5, CSMD2-AS1, CSNK1G1, CSNK1G2, DBIL5P, DCAF4L2, DDI1, DDX4, DEUP1, DMRTB1, DMRTC2, DNAAF8, DNAH8, DNAJB3P, DNAJB8,
DNAJC5G, DOT1L, DRC10, DRC5, DRC7, DRICH1, DSCR8, DYDC1, EFCAB6, EID3, ETV2, EXD1, FAM186B, FAM209A, FAM209B, FAM217A, FAM221B, FAM229A, FAM238A, FAM95B1, FBRS, FBXO24, FBXW5, FKBP6, FNDC11,
FOXN4, FSCN3, FTMT, GAPDHS, GARIN1B, GARIN5B, GGA1, GGN, GPR137, GSG1, GTSF1, H1-7, HDGFL1, HORMAD1, HORMAD2, HSF2BP, HSF5, HSPA4L, IL13, IQCF1, IQCF3, IQCN, IRAG1-AS1, IRGC, ISG20L2,
IZUMO2, IZUMO4, KCTD19, KDM5B, KLF17, KLHL10, KRABD1, KRT18P55, LEF1-AS1, LEMD1, LINC00567, LINC00837, LINC01191, LINC01206, LINC02901, LRRC36, LRWD1, LYZL2, LYZL4, MAEL, MAJIN, MAP3K14-AS1, MARCHF10, MARCHF11, MBD1,
MED26, MEX3B, MEX3D, MFSD6L, MMEL1, MOV10L1, MRGBP, MROH2B, MYADML, NR6A1, NRAV, NT5C1B, NUP188, NUP210L, NUP214, NUTM1, OAZ3, ODF1, ODF2, OR2H1, PABPC3, PAOX, PCAT6, PCSK4, PFN4,
PHF7, PHKG2, PIAS4, PKMYT1, PLAGL2, PMFBP1, POLR2A, PPM1G, PPP6R1, PRKACG, PRM1, PRMT5-AS1, PROCA1, PRPS1L1, PRR19, PRR22, PRR30, PRRC2A, RAE1, RBMXL2, REC114, RFPL3S, RFX2, RIBC2, RMND5B,
RNF113B, RNF151, RNF17, RNF19B, RNF32, ROPN1, ROPN1L, RPGRIP1, RPL10L, RUVBL2, SAMD15, SAXO5, SAYSD1, SEPTIN12, SHCBP1L, SHOC1, SIRPD, SLCO6A1, SMCP, SMG7, SMG7-AS1, SMKR1, SMPD2, SOFU1, SOX30,
SPACA1, SPACA3, SPACA4, SPACA7, SPATA19, SPATA22, SPATA3, SPATA31C1, SPATA31C2, SPATA31D1, SPATA31F1, SPATA31G1, SPATA32, SPATA33, SPATA42, SPATA46, SPATC1, SPDYA, SPEM1, SPEM2, SPINK2, SPMAP2, SRRM2-AS1, SRRM5, SRRT,
STK31, STPG3, STRN4, SYCE3, SYNGR4, TBATA, TBC1D21, TBL2, TCAM1P, TCP11, TERB1, TESMIN, TEX14, TEX35, TEX38, TKTL2, TMEM210, TMEM225B, TMEM239, TMEM270, TNP1, TPD52L3, TSACC, TSKS, TSPAN16,
TSSK4, TTC21A, TTC7A, TTLL10, TUBA3C, TUBB4B, TULP2, UBE2J2, UBL4B, UBN1, UBQLN3, UVRAG-DT, VRK3, WBP2NL, WDR62, WDR87, YBX2, ZC3H11D, ZMYND10, ZNF473, ZNF541, ZNF646, ZNRF4, ZPBP, ZPBP2
